# phosphatidylinositol-3-phosphate binding

Organism: Xenopus tropicalis
Source: Gene Ontology annotations
Aspect: molecular function
Evidence codes: IBA biological aspect of ancestor; IEA electronic annotation; ISS sequence or structural similarity

Binding to phosphatidylinositol-3-phosphate, a derivative of phosphatidylinositol in which the inositol ring is phosphorylated at the 3' position.

Genes annotated directly (9):
- tecpr1 (tectonin beta-propeller repeat containing 1): enables, ISS; IBA
- wipi2 (WD repeat domain, phosphoinositide interacting 2): enables, IEA; IBA
- wipi1 (WD repeat domain, phosphoinositide interacting 1): enables, IEA; IBA
- zfyve26 (zinc finger FYVE-type containing 26): enables, IEA
- wdr45b (WD repeat domain 45B): enables, ISS; IBA
- snx27 (sorting nexin family member 27): enables, IEA
- vps36 (vacuolar protein sorting 36 homolog): enables, IEA
- zfyve28a (zinc finger FYVE-type containing 28a): enables, ISS
- sap30l (SAP30-like): enables, ISS

Genes annotated directly: enables, IBA (13):
plekha4, snx12, plekha5, zfyve1l, atg2a, wdr45, snx3, sestd1, zfyve1, atg2b, bbs5, zfyve19, snx4

Identifier: GO:0032266
Synonyms: phosphatidylinositol 3-phosphate binding; PtdIns-3-P binding
Parent terms: is a phosphatidylinositol phosphate binding
